Organism: Macaca mulatta
Source: Gene Ontology annotations
Aspect: molecular function
Evidence codes: IBA biological aspect of ancestor; IEA electronic annotation

Genes annotated directly (4):
- SLC25A18 (solute carrier family 25 member 18): enables, IEA
- SLC36A2 (solute carrier family 36 member 2): enables, IBA; IEA
- SLC36A3 (solute carrier family 36 member 3): enables, IBA
- SLC36A1 (solute carrier family 36 member 1): enables, IBA; IEA

GO term: amino acid:proton symporter activity
Enables the transfer of a solute or solutes from one side of a membrane to the other according to the reaction: amino acid(out) + H+(out) = amino acid(in) + H+(in).
Identifier: GO:0005280
Synonyms: hydrogen:amino acid symporter activity
Parent terms: is a amino acid:monoatomic cation symporter activity; is a solute:proton symporter activity
Child terms with annotated genes: proline:proton symporter activity (2)
